Organism: Homo sapiens
Source: Harmonizome dataset PFOCR Pathway Figure Associations 2024
Set type: pathway
Association: protein-pathway associations extracted from figures in published literature
Measurement: association by literature curation

Genes (28):
- ARHGAP1 (Rho GTPase activating protein 1)
- CDA (cytidine deaminase)
- CEBPB (CCAAT enhancer binding protein beta)
- CREB1 (cAMP responsive element binding protein 1)
- CSRP1 (cysteine and glycine rich protein 1)
- FOSL1 (FOS like 1, AP-1 transcription factor subunit)
- FOSL2 (FOS like 2, AP-1 transcription factor subunit)
- G6PD (glucose-6-phosphate dehydrogenase)
- GIT1 (GIT ArfGAP 1)
- JUN (Jun proto-oncogene, AP-1 transcription factor subunit)
- MAP2K1 (mitogen-activated protein kinase kinase 1)
- METAP2 (methionyl aminopeptidase 2)
- MIF (macrophage migration inhibitory factor)
- MMP7 (matrix metallopeptidase 7)
- MYLK (myosin light chain kinase)
- PAK4 (p21 (RAC1) activated kinase 4)
- PNN (pinin, desmosome associated protein)
- PRPH (peripherin)
- PTPN1 (protein tyrosine phosphatase non-receptor type 1)
- PXN (paxillin)
- RAC1 (Rac family small GTPase 1)
- SLC2A1 (solute carrier family 2 member 1)
- SLC2A3 (solute carrier family 2 member 3)
- SMARCA4 (SWI/SNF related BAF chromatin remodeling complex subunit ATPase 4)
- TRIP6 (thyroid hormone receptor interactor 6)
- VAMP2 (vesicle associated membrane protein 2)
- VAMP3 (vesicle associated membrane protein 3)
- VIM (vimentin)

Set: PMC3093880__F9
Associations among miR-122-identified targets (Pathway Figure Optical Character Recognition, )
Study: PMC3093880
Link: https://pfocr.wikipathways.org/figures/PMC3093880__F9.html
